Organism: Mus musculus
Source: Gene Ontology annotations
Aspect: molecular function
Evidence codes: IEA electronic annotation; ISO sequence orthology; ISS sequence or structural similarity

Genes annotated directly (1):
- Arsb (arylsulfatase B): enables, IEA; ISS; ISO; ISO (part of chondroitin sulfate proteoglycan catabolic process) PMID:18285341

GO term: N-acetylgalactosamine-4-sulfatase activity
Catalysis of the hydrolysis of the 4-sulfate groups of the N-acetyl-D-galactosamine 4-sulfate units of chondroitin sulfate and dermatan sulfate.
Identifier: GO:0003943
Synonyms: arylsulfatase B; N-acetylgalactosamine-4-sulphatase activity
Parent terms: is a sulfuric ester hydrolase activity
